Organism: Drosophila melanogaster
Source: FlyEnrichr library GO Biological Process GeneRIF
Set type: genes linked to the term through PubMed papers that mention both

Genes (13):
cact dl drpr Egfr Graf jumu mys Pvr ras Ras85D sd ush yki

Gene set: hemocyte proliferation (GO:0035172)
